# phosphoribosylformylglycinamidine cyclo-ligase activity

Organism: Dictyostelium discoideum
Source: Gene Ontology annotations
Aspect: molecular function
Evidence codes: IBA biological aspect of ancestor; IEA electronic annotation; ISS sequence or structural similarity

Catalysis of the reaction: 2-(formamido)-N(1)-(5-phospho-D-ribosyl)acetamidine + ATP = 5-amino-1-(5-phospho-D-ribosyl)imidazole + ADP + 2 H+ + phosphate.

Genes annotated directly (1):
- purD (phosphoribosylamine-glycine ligase): enables, IEA; ISS; IBA

Identifier: GO:0004641
Parent terms: is a cyclo-ligase activity
